spondylocostal dysostosis 6
Danio rerio, Alliance of Genome Resources disease annotations

A spondylocostal dysostosis that has material basis in homozygous or compound heterozygous mutation in the RIPPLY2 gene on chromosome 6q14.2.

Identifier: DOID:0112360
Synonyms: RIPPLY2-related condition; SCDO6; spondylocostal dysostosis 6, autosomal recessive
Parent terms: is a Spondylocostal Dysostosis, Autosomal Recessive
Evidence codes: IEA electronic annotation

Associated genes (2):
- ripply2 (ripply transcriptional repressor 2): implicated via orthology, IEA based on RIPPLY2 (Hsa), Ripply2 (Mmu)
- ripply1 (ripply transcriptional repressor 1): implicated via orthology, IEA based on RIPPLY2 (Hsa), Ripply2 (Mmu)
